Primary thyroid lymphoma
Homo sapiens, miEAA, MNDR precursor

microRNAs (2):
- hsa-mir-146b
- hsa-mir-26a-1
